Organism: Homo sapiens
Source: ChEA3 tissue library, upper GI
Content: genes co-expressed with the factor in samples of this tissue

Co-expressed genes (300):
ACKR5, H3-7, GRPR, RP11-553K23.2, C20orf204, RP11-475I24.9, ADGRE1, TPTE2P5, IGHG4, RP11-295P9.13, AP000304.12, ZBTB45P1, YTHDF3, MALL, CSPG4P11, HAPSTR1, FAM91A3P, CTC-281F24.5, TUBA3D, RNF2P1, DUXAP8, AC093724.2, SPTLC1P1, RP11-73B2.6, RP11-55J15.2,
TRIM17, IFNWP19, RP11-495P10.10, XXBAC-BPG181B23.6, NLRP3P1, RP11-262H14.11, BMS1P3, TSSK1B, RP11-274B21.13, SAA2-SAA4, CTD-2547E10.6, NUP210P3, AL450992.6, NBPF7P, AC096579.13, XXBAC-BPG32J3.20, RP11-84A14.6, HPD, AC010642.2, SAA4, RP11-141C7.5, RP11-369J21.13, GPR79P, RP11-403I13.9, RP11-69H7.2,
CLDN34, IGHE, CTD-2285G11.1, ACOT6, RP11-236F9.2, PPP1R2P1, AQP2, RP11-392E22.5, AC010547.9, TUBA3E, AC007272.3, AC027682.1, CYP4A26P, AP005242.1, PGBD4P3, WHR1B, UBE2L4, OR5BK1P, IFITM4P, MED28P7, PDZK1P1, CH17-478G19.2, RP11-23J9.6, TRGV2, MT1DP,
DPPA2P4, BMS1P7, SIGLEC22P, C5orf67, RP11-885B4.2, RP11-1036E20.7, RPL23AP1, RP3-511B24.5, HHATL, TSSK2, PCBP2P1, GAPDHS, RP11-100G15.12, KRTAP5-2, ANKRD20A17P, HNRNPA1P7, CYP4F25P, RBMY2CP, RBMY2DP, AC003958.1, KRT41P, RP11-403P17.5, NBPF5P, RP11-690I21.3, IGKJ2,
ANTXRLP1, TRBV27, RP11-58C22.1, PRSS51, RBMY2BP, RP11-1221G12.2, AC018804.6, RP11-404P21.9, RP11-303G3.6, AC131097.4, SPDYE18, IGKJ1, DEFB109B, SNX18P26, RP11-15B24.3, AC114737.3, AGAP13P, KRT18P7, DDIT4L, ANTXRL, RP11-702H23.2, GRIFIN, CATSPERZ, OR7E28P, HCG22,
OOSP1, RP11-231I13.2, CDRT15, LDC1P, ADAM21, RP11-50E11.2, FAM25BP, TRGV1, RP11-96A1.4, RP11-723O4.3, RP11-192N10.2, PARP4P3, MYBPC1, AC004381.8, AP002884.2, RP11-132M7.2, CDRT15P1, RP11-645C24.4, BP-2171C21.2, TMSB4XP6, RP11-343C2.9, TP53TG3D, OR8T1P, OR1H1P, IGHGP,
RP11-346M5.1, CALML3, TTN, TPBGL, RP11-193F5.4, RP11-157L3.6, OR6E1P, RP11-403F21.4, RP5-1173I20.1, RP11-123K3.4, GCSHP3, RPL29P23, IGKJ4, RP3-465N24.5, CTD-2575K13.6, SFTA3, CTD-2313N18.7, MAL2, REG3G, PFN1P10, AC007389.1, RP11-403I13.4, RNY4P13, OR52V1P, UBE2L2,
ZNF710, IMPA1P1, ZBTB32, MRPS6P2, ST3GAL1P1, RP11-23J9.7, KRT18P60, KCNK4, AC144568.4, SASH3, PKD1L3, BMS1P21, OR5BT1P, FRG2KP, ALDH3B2, FAM90A12, CTC-250P20.2, EIF4BP2, RP11-119F19.4, RP11-65N13.6, TRGV5, AC073464.7, RP11-119D9.4, NUS1P2, CSPG4P13,
SIGLEC6, RP11-402G3.5, UMOD, KRT37, OR6F1, RP11-848G14.2, RAB40AL, NRN1L, LDHAL6B, ZNF705EP, KRT8P46, TRGV3, AC068279.3, OR5BA1P, DRC11L, UBE2Q2P11, RP13-210D15.9, VWFP1, LRRC37A15P, C3orf85, CACNA1S, RP11-508N22.9, ANKRD18CP, TRGV4, AC012501.3,
AC055876.1, CYP2G1P, MAGEB17, RP11-12A20.11, RP11-402G3.3, MYOT, CPO, RP1-172N19.1, ULK4P2, FDPSP7, NDUFV2P1, CEACAM20, AKR1C8, ORM1, SYT14P1, AC092835.2, IGKV1D-33, POLDIP2, UOX, ZP3RP, RP11-119J18.1, SPATA20P1, ENPP7P4, RBBP4P2, MUC22,
HSFY2, FAM187B2P, SLC25A24P1, HMGN2P27, FAM238A, AF001550.9, RP11-506K19.1, RP13-228J13.10, KRT8P47, XX-FW81066F1.2, CPSF1P1, RBMY2AP, RP5-1065J22.4, IL9RP3, FGL1, DPYS, RP11-81A22.5, MT1CP, LILRA3, MYH7, LMOD1, RP13-210D15.4, RP11-440I14.4, C3orf80, RP1-172H20.4,
IGKV3OR2-268, SERTM2, MRPL35P3, PRAC2, HSD3BP5, CLCA3P, RP11-551L14.8, RNASE2, AL365273.1, RP11-27I1.4, GOLGA8M, RP11-613H2.1, SLC6A21P, CTD-2007N20.1, CYP27B1, ENPP7P3, HCG27, AC243587.1, HMGN2P5, PRR13P1, FAM25C, PPP1R2, CSPG4P5, IGKJ3, RP11-474N8.9

Transcription factor: ALX3 (ALX homeobox 3)
